Organism: Bos taurus
Source: Gene Ontology annotations
Aspect: biological process
Evidence codes: IEA electronic annotation

Genes annotated directly (1):
- WNK4 (WNK lysine deficient protein kinase 4): involved in, IEA

Further genes annotated to more specific terms (4):
- NPPA (natriuretic peptide A)
- NEDD4 (NEDD4 E3 ubiquitin protein ligase)
- NEDD4L (NEDD4 like E3 ubiquitin protein ligase)
- KCNH2 (potassium voltage-gated channel subfamily H member 2)

GO term: regulation of potassium ion export across plasma membrane
Any process that modulates the frequency, rate or extent of potassium ion export across the plasma membrane.
Identifier: GO:1903764
Parent terms: is a regulation of potassium ion transmembrane transport
Regulates: regulates potassium ion export across plasma membrane
Child terms with annotated genes: negative regulation of potassium ion export across plasma membrane (3); positive regulation of potassium ion export across plasma membrane (1)
